GO term: monoatomic ion channel activity
Species: Nakaseomyces glabratus CBS 138
Database: Gene Ontology annotations
Description: Enables the facilitated diffusion of a monoatomic ion (by an energy-independent process) by passage through a transmembrane aqueous pore or channel without evidence for a carrier-mediated mechanism. May be either selective (it enables passage of a specific ion only) or non-selective (it enables passage of two or more ions of same charge but different size).
Identifier: GO:0005216
Parent terms: is a monoatomic ion transmembrane transporter activity; is a channel activity
Child terms with annotated genes: voltage-gated monoatomic ion channel activity (1); monoatomic anion channel activity (1); monoatomic cation channel activity (8); ligand-gated monoatomic ion channel activity (3)
Aspect: molecular function
Evidence codes: IEA electronic annotation

Genes annotated directly (1):
- CCH1 (calcium channel protein CCH1): enables, IEA

Further genes annotated to more specific terms (9):
- CAGL0E05940g
- ATP8
- CAGL0H02255g
- CAGL0I07865g
- ATP9
- CAGL0C01287g
- CAGL0D05720g
- ATP16 (F1F0 ATP synthase subunit delta)
- ATP6
